Organism: Homo sapiens
Source: Orphanet rare diseases and associated genes

Associated genes (1):
- EFNB1 (ephrin B1): disease-causing germline mutation(s), PMID:15124102 PMID:15166289 PMID:15959873

Disease: Craniofrontonasal dysplasia
A rare X-linked malformation syndrome characterized by craniofacial abnormalities such as uni- or bicoronal synostosis, hypertelorism and a bifid nose, grooved or split nails, frizzy hair, abnormalities of the shoulder girdle, hands and feet.
Identifier: ORPHA:1520
Parent terms: is a Syndromic craniosynostosis; is a Frontonasal dysplasia; is a Acrofacial dysostosis; is a Multiple congenital anomalies/dysmorphic syndrome-intellectual disability; is a Genetic multiple congenital anomalies/dysmorphic syndrome-intellectual disability
